# GO0019896 axon transport of mitochondrion

Organism: Homo sapiens
Source: miEAA, miRWalk GO mature

microRNAs (21):
hsa-miR-199b-5p hsa-miR-877-5p hsa-miR-375-3p hsa-miR-519c-3p hsa-miR-20a-5p hsa-miR-138-5p hsa-let-7b-5p hsa-miR-107 hsa-miR-34a-5p hsa-miR-192-5p hsa-miR-215-5p hsa-miR-32-5p hsa-miR-18a-5p hsa-miR-33a-5p hsa-miR-193b-3p hsa-miR-320a-3p hsa-miR-424-5p hsa-miR-181a-5p hsa-miR-20b-5p hsa-miR-92a-3p hsa-miR-106b-3p
